GO term: cis-regulatory region sequence-specific DNA binding
Species: Homo sapiens
Database: Gene Ontology annotations
Description: Binding to a specific upstream regulatory DNA sequence (transcription factor recognition sequence or binding site, located in cis relative to the transcription start site (i.e., on the same strand of DNA) of a gene transcribed by some RNA polymerase. Cis-regulatory sites are often referred to as a sequence motifs, enhancers, or silencers.
Identifier: GO:0000987
Parent terms: is a transcription cis-regulatory region binding
Child terms with annotated genes: RNA polymerase II cis-regulatory region sequence-specific DNA binding (1145); RNA polymerase III cis-regulatory region sequence-specific DNA binding (8)
Aspect: molecular function
Further genes annotated only to more specific terms: 1090
Evidence codes: IBA biological aspect of ancestor; IC inferred by curator; IDA direct assay; IEA electronic annotation; IMP mutant phenotype; IPI physical interaction; ISS sequence or structural similarity

Genes annotated directly (36):
- AHR (aryl hydrocarbon receptor): enables, IDA PMID:23275542
- ARNT (aryl hydrocarbon receptor nuclear translocator): enables, IDA PMID:23275542
- ATF2 (activating transcription factor 2): enables, IDA PMID:2196176
- E2F1 (E2F transcription factor 1): enables, IDA PMID:15735762
- E2F2 (E2F transcription factor 2): enables, IDA PMID:15735762
- E2F3 (E2F transcription factor 3): enables, IDA PMID:15735762
- E2F7 (E2F transcription factor 7): enables, IDA PMID:22903062
- E2F8 (E2F transcription factor 8): enables, IDA PMID:22903062
- ELL3 (elongation factor for RNA polymerase II 3): enables, ISS; IBA; IEA
- ESRRB (estrogen related receptor beta): enables, ISS
- FOXH1 (forkhead box H1): enables, IC (occurs in embryonic stem cell; has input LEFTY1) PMID:21828274
- FOXN4 (forkhead box N4): enables, IDA PMID:22323600; ISS; IBA; IEA
- GATA3 (GATA binding protein 3): enables, IDA PMID:19232384; IEA
- HEY1 (hes related family bHLH transcription factor with YRPW motif 1): enables, IDA PMID:18239137
- HIF1A (hypoxia inducible factor 1 subunit alpha): enables, IMP (occurs in mesenchymal stem cell of adipose tissue; part of negative regulation of miRNA transcription) PMID:31368162
- HMGA1 (high mobility group AT-hook 1): enables, IDA PMID:9253416
- MTF1 (metal regulatory transcription factor 1): enables, IDA PMID:15735762; IEA
- NFE2 (nuclear factor, erythroid 2): contributes to, IDA PMID:16263792
- NFE4 (nuclear factor, erythroid 4): contributes to, IMP (has input KAT2B; has input TFCP2) PMID:15273251; IDA PMID:16263792
- PAX2 (paired box 2): enables, IDA PMID:19118900
- SMAD2 (SMAD family member 2): enables, IC (occurs in embryonic stem cell; has input LEFTY1) PMID:21828274
- SMAD3 (SMAD family member 3): enables, IC (occurs in embryonic stem cell; has input LEFTY1) PMID:21828274; IDA PMID:21947082; IMP (occurs in endothelial cell of umbilical vein; part of negative regulation of miRNA transcription) PMID:32141990
- SOX9 (SRY-box transcription factor 9): enables, IDA PMID:10805756; ISS; IEA
- SPI1 (Spi-1 proto-oncogene): enables, IDA (has input XAF1; part of defense response to tumor cell; has input OAS1; part of defense response to tumor cell; has input TNFSF10) PMID:28481873; IDA (occurs in monocyte; has input CCL22) PMID:30718772; IDA PMID:31018969; IDA (occurs in dendritic cell; has input CCR7) PMID:31314592; 2 more
- TCF12 (transcription factor 12): enables, IC (occurs in embryonic stem cell; has input LEFTY1) PMID:21828274
- TCF3 (transcription factor 3): enables, IC (occurs in embryonic stem cell; has input LEFTY1) PMID:21828274
- TFAP2B (transcription factor AP-2 beta): enables, IDA PMID:16373396
- TFCP2 (transcription factor CP2): enables, IDA PMID:16263792
- TIPARP (TCDD inducible poly(ADP-ribose) polymerase): enables, IDA PMID:23275542
- TP53 (tumor protein p53): enables, IDA PMID:10329733
- TWIST1 (twist family bHLH transcription factor 1): enables, IDA (occurs in liver; part of negative regulation of miRNA transcription) PMID:27027434
- UHRF1 (ubiquitin like with PHD and ring finger domains 1): enables, IDA PMID:10646863
- XBP1 (X-box binding protein 1): enables, IDA PMID:2196176
- YY1 (YY1 transcription factor): enables, IMP PMID:15329343; IDA PMID:16260628; IEA
- YY2 (YY2 transcription factor): enables, IDA PMID:16260628
- ZNF395 (zinc finger protein 395): enables, IDA PMID:11853404; IEA

Genes annotated directly: enables, IEA (32):
- HOXA13 (homeobox A13)
- SRF (serum response factor)
- MSX1 (msh homeobox 1)
- GATA4 (GATA binding protein 4)
- SOX5 (SRY-box transcription factor 5)
- TUG1 (taurine up-regulated 1)
- SOX11 (SRY-box transcription factor 11)
- HNF1B (HNF1 homeobox B)
- TBX19 (T-box transcription factor 19)
- CTCF (CCCTC-binding factor)
- ZNF704 (zinc finger protein 704)
- NFKBIZ (NFKB inhibitor zeta)
- ZNF322 (zinc finger protein 322)
- GATA5 (GATA binding protein 5)
- MYOD1 (myogenic differentiation 1)
- SMC3 (structural maintenance of chromosomes 3)
- HOXD13 (homeobox D13)
- ZBTB7B (zinc finger and BTB domain containing 7B)
- MYOG (myogenin)
- GATA1 (GATA binding protein 1)
- IRF7 (interferon regulatory factor 7)
- LHX1 (LIM homeobox 1)
- CXXC1 (CXXC finger protein 1)
- NFKB1 (nuclear factor kappa B subunit 1)
- IRF4 (interferon regulatory factor 4)
- SOX8 (SRY-box transcription factor 8)
- NR1D2 (nuclear receptor subfamily 1 group D member 2)
- TFDP1 (transcription factor Dp-1)
- RAD21 (RAD21 cohesin complex component)
- EPAS1 (endothelial PAS domain protein 1)
- SP3 (Sp3 transcription factor)
- MESP1 (mesoderm posterior bHLH transcription factor 1)

Genes annotated directly: enables, IBA (7):
ELL ELL2 FOXN2 FOXN3 ISL1 ISL2 JMJD8

Genes annotated directly: enables, ISS; IEA (6):
- HMGB2 (high mobility group box 2)
- ZNF516 (zinc finger protein 516)
- NKX2-2 (NK2 homeobox 2)
- DMRT1 (doublesex and mab-3 related transcription factor 1)
- MIXL1 (Mix paired-like homeobox)
- HEY2 (hes related family bHLH transcription factor with YRPW motif 2)

Complexes and other annotated entities (2):
- GCN5-containing ATAC complex: enables, IPI PMID:22055187
- INO80 chromatin remodeling complex: enables, IPI PMID:27641337
